GO term: histone serotonyltransferase activity
Species: Bos taurus
Database: Gene Ontology annotations
Description: Catalysis of the reaction: L-glutaminyl-[histone] + serotonin = 5-serotonyl-L-glutamyl-[histone] + NH4+.
Identifier: GO:0120295
Parent terms: is a peptide serotonyltransferase activity; is a histone modifying activity
Aspect: molecular function
Evidence codes: IEA electronic annotation; ISS sequence or structural similarity

Genes annotated directly (1):
- TGM2 (transglutaminase 2): enables, IEA; ISS
